# Increased Bone Mineralization MP:0020080

Organism: Mus musculus
Source: Enrichr library MGI Mammalian Phenotype Level 4 2024
Set type: genes associated with a phenotype
Resource: http://www.informatics.jax.org/

Genes (9):
Acp5, Cd68, Cebpb, Gfra4, Il6st, Mepe, Notch2, Slc29a1, Tnfsf11
